# Three M Syndrome 3

Organism: Rattus norvegicus
Source: Rat Genome Database disease ontology annotations
Evidence codes: ISO sequence orthology

Genes annotated directly (1):
- Ccdc8 (coiled-coil domain containing 8 subunit of 3M complex): ISO from OMIM; ISO from ClinVar PMID:21737058

Identifier: DOID:9002003
Synonyms: 3M3; 3M Syndrome 3
Parent terms: is a 3-M syndrome
